Organism: Homo sapiens
Source: Enrichr library Azimuth 2023
Set type: marker genes of a cell type
Resource: https://azimuth.hubmapconsortium.org/

Genes (9):
- SLC11A1 (solute carrier family 11 member 1)
- CXCL8 (C-X-C motif chemokine ligand 8)
- CXCL2 (C-X-C motif chemokine ligand 2)
- AQP9 (aquaporin 9)
- ORM1 (orosomucoid 1)
- PI3 (peptidase inhibitor 3)
- FCGR3B (Fc gamma receptor IIIb)
- MCEMP1 (mast cell expressed membrane protein 1)
- G0S2 (G0/G1 switch 2)

Gene set: Tonsil-L1-Granulocytes
